autosomal recessive sensory neuropathy with spastic paraplegia
Xenopus laevis, Alliance of Genome Resources disease annotations

A hereditary sensory and autonomic neuropathy that has material basis in homozygous mutation in the CCT5 gene on chromosome 5p15.2.

Identifier: DOID:0061188
Synonyms: CCT5-RELATED DISORDER; HEREDITARY SENSORY AND AUTONOMIC NEUROPATHY WITH SPASTIC PARAPLEGIA
Parent terms: is a hereditary sensory and autonomic neuropathy; is a autosomal recessive disease; is a motor peripheral neuropathy
Evidence codes: IEA electronic annotation

Associated genes (1):
- cct5.S (chaperonin containing TCP1 subunit 5 S homeolog): implicated via orthology, IEA based on CCT5 (Hsa)
